Gene list: ALB
Species: Homo sapiens
Database: Harmonizome dataset Hub Proteins Protein-Protein Interactions
Description: albumin. Albumin is a soluble, monomeric protein which comprises about one-half of the blood serum protein. Albumin functions primarily as a carrier protein for steroids, fatty acids, and thyroid hormones and plays a role in stabilizing extracellular fluid volume. Albumin is a globular unglycosylated serum protein of molecular weight 65,000. Albumin is synthesized in the liver as preproalbumin which has an N-terminal peptide that is removed before the nascent protein is released from the rough endoplasmic reticulum. The product, proalbumin, is in turn cleaved in the Golgi vesicles to produce the secreted albumin. [provided by RefSeq, Jul 2008] (NCBI Entrez Gene Database, 213)
Link: http://www.ncbi.nlm.nih.gov/gene/213
Set type: hub protein
Association: protein-hub protein associations from aggregated protein-protein interaction data
Measurement: association by data aggregation

Genes (163):
IGL, PSMD4, CRYAA, DERL1, SRGN, QTRT2, OR2T6, EXOC6, APOC1, PCDH1, GSN, UIMC1, SCN5A, APOA4, LDB3, SCAF1, CLCA2, MAP1LC3B, AP1M1, FGA, ZNF292, LRP2, CTSL, TLN2, IGHG2,
F7, NCOA3, APOE, MYL4, CEP44, HPX, KRT6B, NPHS1, RLF, DGKG, TSC22D1, RBP4, CFB, BBC3, GCN1, PRG1, TF, DMD, ATM, GABARAPL2, RYR2, PPBP, MYLK3, NLRC4, GABBR1,
SLC1A5, CNOT1, PLA2G4F, AP4E1, OR3A2, CROT, CFH, SACS, C4A, ORM1, SPAST, IL7R, SETX, HNF1A, GRAP2, APOC3, MAP1LC3A, ETF1, KRT13, GFAP, KRT6A, DCD, CFD, APOA2, TRAPPC11,
PRSS3P2, DICER1, CST3, NR3C1, SLA2, PDE4B, PALB2, LAT, AMBP, SERPING1, PEG3, IGDCC4, KRT10, KRT14, LUC7L2, CDC45, FN1, SGO2, PRSS3, RANBP2, TTN, IGKC, RESF1, GABARAPL1, ST13,
HBA1, ACTA1, SLC9A8, APOA1, KRT5, PHC3, CACNA1I, DDB1, AMPD3, GJC2, ITGA2, SORBS3, PF4V1, PRSS1, AGA, CHKB, APOC2, CAMTA1, KLK3, SPATA31A7, KRT1, CRB1, KRT16, JARID2, GABARAP,
DCC, PRB3, SLC25A13, PLAG1, IGHG1, MIA2, OR8D2, CDCP1, ALB, TIAM1, ITGB5, SH3BP5, ITIH1, PDZRN4, PON1, YWHAG, CUBN, HP, AHSG, ZNF232, DMWD, F2, TTR, PCED1B, KIAA0232,
USP37, TTPAL, NR5A2, RANBP3, KCNMA1, ADRA1B, FCGRT, ALDH16A1, IGHA1, KRT9, OBSL1, THRAP3, CABLES1
